mucopolysaccharidosis III
Xenopus laevis, Alliance of Genome Resources disease annotations

A mucopolysaccharidosis characterized by a deficiency of the lysosomal enzyme resulting in incomplete breakdown of the heparan sulfate sugar chain.

Identifier: DOID:12801
Synonyms: acetyl CoA:alpha glucosaminide N-acetyltransferase deficiency; heparan sulfate sulfatase deficiency; Mucopolysaccharidosis 3; mucopolysaccharidosis, MPS-III; N-acetyl-alpha-D-glucosaminidase deficiencies; N Acetyl alpha D Glucosaminidase Deficiency
Parent terms: is a mucopolysaccharidosis
Child terms with annotated genes: mucopolysaccharidosis type IIIC (1); mucopolysaccharidosis type IIIB (1); mucopolysaccharidosis type IIIA (1); mucopolysaccharidosis type IIID (2)
Evidence codes: IEA electronic annotation

Associated genes (5):
- naglu.L (N-acetylglucosaminidase, alpha L homeolog): implicated via orthology, IEA based on NAGLU (Hsa)
- gns.S (glucosamine (N-acetyl)-6-sulfatase S homeolog): implicated via orthology, IEA based on GNS (Hsa)
- gns.L (glucosamine (N-acetyl)-6-sulfatase L homeolog): implicated via orthology, IEA based on GNS (Hsa)
- coasy.L (Coenzyme A synthase L homeolog): implicated via orthology, IEA based on COASY (Hsa)
- sgsh.L (N-sulfoglucosamine sulfohydrolase L homeolog): implicated via orthology, IEA based on SGSH (Hsa)

Further genes annotated to more specific terms (1):
- hgsnat.L (heparan-alpha-glucosaminide N-acetyltransferase L homeolog)
